Organism: Homo sapiens
Source: Harmonizome dataset GWASdb SNP-Disease Associations
Set type: disease
Association: gene-disease associations by manual GWAS curation
Measurement: genetic association by data aggregation from genome-wide association and other genetic association studies

Genes (379):
SMAD7, POU2AF3, POU2AF2, PCDH9, FRMD4A, LAMA5, POLD3, CNTNAP2, SCUBE1, CADM1, RHPN2, TBC1D22A, CNTN5, SLC8A1, ATXN1, PCDH15, SLC22A3, ANKS1B, CDH1, MLPH, MYNN, ADCY2, C1orf21, CCND2, WHRN,
LAMC1, GREM1, TBX3, NBAS, PDE3A, HSPA12A, IFNLR1, CACNA2D3, SOX6, APBB1IP, BBX, DCBLD1, TPH2, TRPM3, LPP, GJA3, SYNJ2, RARS1, CALCR, MALRD1, LINC00303, SLC51A, LILRB4, RUFY4, ARHGAP35,
ZKSCAN1, CLPB, SH2D4B, SMARCAD1, SLC44A5, COL5A1, CELSR1, DTNB, ZFAND4, PDE1A, SMAD6, AKAP13, CDKAL1, ZC3HAV1, FER1L5, XDH, APP, KLHL32, CYRIB, CPS1, TRAPPC9, PTPRJ, CXCR2, HIKESHI, MECOM,
RIC1, TRMT2A, IL7R, HSP90AA6P, GALNT10, SMTNL2, PALS1, GUCY1A2, FRMD5, LOC339975, SPINT1, METTL2A, SUPT3H, CHN2, GPR149, BSG, DERA, EGFR, SHLD1, SPMIP2, GALNT1, RYR2, AIG1, MAGI1, ARFGEF1,
MDGA2, MAP2, SLC26A3, MCTP1, KCNIP1, PLK3, RNF144B, DNAH6, CASZ1, ITPR1, TDRD9, EDAR, GARIN2, CDK8, UBASH3B, ABCC6, ERBB4, NRXN3, CHD9, BMPR1B, CYP2C8, ZNF385D, ADAMTSL3, CHST11, PXDNL,
TPK1, ANKFN1, ELMO1, SMAD3, MAP4K4, USH2A, SUSD5, SLC6A3, COL25A1, PRICKLE1, CDH13, NOL8, KIAA1671, USP45, CAPSL, PAX2, P3H2, DSE, SLX9, CSMD1, TOGARAM1, ALPK3, AOX2P, LHPP, DEUP1,
PTPRD, RPS6KA2, KCNJ3, GRIN2B, FGF12, LPA, SDHAF3, NRG3, VIT, RHD, CLCN6, ITGAM, LILRA4, SECTM1, TMEM248, ZBTB7C, MYLK, ZNF652, SCFD2, CENPP, ZNF407, EIF2B3, KCNQ1, FMN2, ARMC8,
LINC00540, SOX5, MEMO1, DCLK1, AGBL1, RSU1, SPAG16, RBFOX1, ADGRA3, LIFR, ZEB1, CLSTN2, EIF2S1, TAFA5, PELI2, CCSER1, CAMTA1, CACNA1C, CFAP43, NEGR1, DENND4B, PTPRS, PTPRT, PTPRK, PTCH2,
SRD5A3, FBLN1, SEZ6L, NGEF, EIF3E, ASS1, C6orf89, ESRRG, LDB2, TFEC, COL13A1, TMEM87A, TSPAN15, BRD1, PTPRM, HDAC4, TNIK, RIT2, NMRAL2P, MICAL3, MTUS2, AP1S3, CLASP2, ARHGEF3, KIAA1217,
PRR16, KIF13B, DOP1A, LIMCH1, MACROD1, GBA3, OSBPL5, RERG, GATAD2B, KIAA1549L, MIS18BP1, ZFPM2, RGS7, ECM2, SLC39A1, PLPP3, LNX1, CADM2, AKNAD1, SORCS1, ABCC11, HS3ST4, GARIN1B, SCHIP1, SERPINB11,
UMODL1, LOC339862, NAV2, PRKCB, WDR72, PRKG1, DMPK, CAPN13, PLD5, MRPL47, TMEM132D, LOC728755, NTM, ATP6V1E1, SBF2, LAMA2, ASTN2, MAD1L1, GLIS3, LUZP2, ASPA, UBE2W, ELOVL6, IQCJ, KCNB1,
ST8SIA6, SEMA5A, SLC24A3, TMEM183A, SPIDR, SCLT1, ZKSCAN2, SEZ6, CDH4, GALNT13, GRM7, MYO3B, ERN2, LINC00687, FAT4, RANBP1, RAD21, SRGAP1, TMEM165, UTRN, MACROD2, THADA, ERC2, DCAF4, SCN3A,
ARHGAP15, SPTBN1, CLOCK, FAM163A, ENTREP2, NKAIN3, SEMA3E, SGCD, PARD3B, NUP160, CFAP299, PADI3, SLIT1, CD38, SEMA4B, GALNTL6, CTIF, CCDC174, KMO, CLIC5, TRMT9B, LINC01621, FGF6, MTR, SNAP25,
RELN, MAN2B2, FAM111B, LRP5L, NXPH1, OSBPL1A, ITGB2, DAB1, KIF16B, CFAP61, SGK1, MICOS10-NBL1, SAMD3, CSPP1, SNCA, ABCC5, TOX, PDZRN3, FRMD6, TTN, SLC9A9, PELP1, LYN, LINC00578, IRAK3,
ROS1, PDCL2, CHD2, CCDC88C, POGLUT2, IKBIP, VWA3B, APAF1, TNC, MYPN, ABCA8, ZFYVE1, SLC2A5, MYO3A, TCF3, SAXO6, CACHD1, CPM, HSD17B7, NCKAP5, NBEA, RBFOX3, NRDE2, LINS1, RGS5,
ARHGAP18, C15orf32, ISX, ANXA11

Gene list: large intestine cancer
An intestinal cancer that effects the long, tube-like organ that is connected to the small intestine at one end and the anus at the other. (Human Disease Ontology, DOID_5672)
Link: http://jjwanglab.org/gwasdb/gwasdb2/gwasdb2/go_trait/DOID:5672
